# organelle organization

Organism: Homo sapiens
Source: miEAA, miRPathDB GO Biological process mature

microRNAs (114):
hsa-miR-6756-5p, hsa-miR-30a-5p, hsa-miR-543, hsa-miR-19b-3p, hsa-miR-106b-5p, hsa-miR-128-3p, hsa-miR-301a-3p, hsa-miR-663a, hsa-miR-4295, hsa-miR-181d-5p, hsa-miR-27b-3p, hsa-miR-93-5p, hsa-miR-15b-5p, hsa-let-7c-5p, hsa-miR-1229-3p, hsa-miR-92a-1-5p, hsa-miR-148a-3p, hsa-miR-200b-3p, hsa-miR-195-5p, hsa-miR-3666, hsa-miR-331-3p, hsa-miR-181b-5p, hsa-miR-101-3p, hsa-miR-652-3p, hsa-miR-103a-3p,
hsa-miR-429, hsa-miR-187-3p, hsa-miR-155-5p, hsa-miR-30e-5p, hsa-miR-449a, hsa-miR-6766-5p, hsa-miR-26a-5p, hsa-miR-186-5p, hsa-miR-301b-3p, hsa-miR-125a-5p, hsa-miR-192-5p, hsa-miR-27a-3p, hsa-miR-96-5p, hsa-miR-222-3p, hsa-miR-328-3p, hsa-miR-877-5p, hsa-miR-324-5p, hsa-miR-423-3p, hsa-miR-342-5p, hsa-miR-138-5p, hsa-miR-221-3p, hsa-miR-29b-3p, hsa-miR-92b-3p, hsa-miR-519a-3p, hsa-miR-30c-5p,
hsa-miR-574-3p, hsa-miR-34a-5p, hsa-miR-30d-5p, hsa-miR-23b-3p, hsa-miR-1296-5p, hsa-miR-182-5p, hsa-miR-615-3p, hsa-miR-6826-5p, hsa-miR-200a-3p, hsa-miR-106b-3p, hsa-miR-495-3p, hsa-miR-20b-5p, hsa-miR-29a-3p, hsa-miR-193b-3p, hsa-miR-19a-3p, hsa-miR-20a-5p, hsa-miR-206, hsa-miR-361-5p, hsa-miR-30b-5p, hsa-miR-423-5p, hsa-miR-153-3p, hsa-miR-5587-3p, hsa-miR-200c-3p, hsa-miR-215-5p, hsa-miR-130b-3p,
hsa-miR-22-3p, hsa-miR-18a-3p, hsa-miR-21-5p, hsa-miR-25-3p, hsa-miR-130a-3p, hsa-miR-17-5p, hsa-let-7e-5p, hsa-miR-181a-5p, hsa-miR-126-3p, hsa-miR-1226-3p, hsa-miR-1-3p, hsa-miR-493-3p, hsa-miR-23a-3p, hsa-miR-18a-5p, hsa-miR-218-5p, hsa-miR-877-3p, hsa-miR-149-5p, hsa-miR-181c-5p, hsa-miR-15a-5p, hsa-miR-744-5p, hsa-miR-92a-3p, hsa-miR-6789-5p, hsa-miR-16-5p, hsa-miR-106a-5p, hsa-miR-296-3p,
hsa-miR-519d-3p, hsa-miR-9-5p, hsa-miR-324-3p, hsa-miR-223-3p, hsa-miR-203a-3p, hsa-miR-199a-5p, hsa-miR-99b-3p, hsa-miR-484, hsa-miR-4723-5p, hsa-miR-34c-5p, hsa-miR-100-5p, hsa-let-7b-5p, hsa-miR-708-5p, hsa-miR-3928-3p
